Phenotype: premature death
Species: Rattus norvegicus
Database: Rat Genome Database, Mammalian Phenotype annotations
Description: death after weaning age, but before the normal life span (Mus: after 3 weeks of age)
Identifier: MP:0002083
Synonyms: abnormal survival/ lethality; reduced life span; reduced lifespan; short life span; shorter life span; survival: premature death
Parent terms: is a abnormal survival
Child terms with annotated genes: pregnancy-related premature death (1)

Genes whose perturbation gives this phenotype (17):
- Anks6 (ankyrin repeat and sterile alpha motif domain containing 6): PMID:7933831
- Bace1 (beta-secretase 1): PMID:28281673
- Brca2 (BRCA2, DNA repair associated): PMID:16964288
- Ccdc39 (coiled-coil domain 39 molecular ruler complex subunit): PMID:31771992
- Ccdc85c (coiled-coil domain containing 85C): PMID:31341137
- Col4a5 (collagen type IV alpha 5 chain): PMID:34675305
- Cplx1 (complexin 1): PMID:31875236
- Csf1r (colony stimulating factor 1 receptor): PMID:33450391
- Dmd (dystrophin): PMID:41502415
- Gad1 (glutamate decarboxylase 1): PMID:33293518
- Lamp2 (lysosome associated membrane protein 2): PMID:28124283
- Lgi1 (leucine-rich, glioma inactivated 1): PMID:22589250
- Mecp2 (methyl CpG binding protein 2): PMID:27329765
- Msh6 (mutS homolog 6): PMID:18417481
- Plp1 (proteolipid protein 1): PMID:434110; PMID:2479544
- Tp53 (tumor protein p53): PMID:27528400
- Wwox (WW domain-containing oxidoreductase): PMID:19500159; PMID:17803050; PMID:18676360

Further genes annotated to more specific terms (1):
- Ahr (aryl hydrocarbon receptor)
